# negative regulation of HRI-mediated signaling

Organism: Macaca mulatta
Source: Gene Ontology annotations
Aspect: biological process
Evidence codes: IEA electronic annotation

Any process that stops, prevents, or reduces the frequency, rate or extent of HRI-mediated signaling.

Genes annotated directly (2):
- UBR4 (ubiquitin protein ligase E3 component n-recognin 4): involved in, IEA
- KCMF1 (potassium channel modulatory factor 1): involved in, IEA

Identifier: GO:0141191
Parent terms: is a biological regulation
